Organism: Caenorhabditis elegans
Source: WormBase phenotype annotations

Genes whose perturbation gives this phenotype (6):
- xpf-1 (DNA repair endonuclease XPF): (allele) WBPaper00044981
- cku-80 (ATP-dependent DNA helicase II subunit 2;Ku C-terminal domain-containing protein;Ku_PK_bind domain-containing protein): (allele) WBPaper00044981
- smc-6 (Structural maintenance of chromosomes protein 6 homolog smc-6): (allele) WBPaper00044981
- com-1 (DNA endonuclease activator Ctp1 C-terminal domain-containing protein): (allele) WBPaper00031197
- smc-5 (Structural maintenance of chromosomes protein 5): (allele) WBPaper00044981
- atm-1 (Serine/threonine-protein kinase ATM): (allele) WBPaper00044981

Further genes annotated to more specific terms (2):
- acer-1 (Acetyl-CoA hydrolase)
- him-8 (C2H2-type domain-containing protein)

Phenotype: meiotic DNA double strand break formation variant
Any variation in the creation of double-strand breaks that occur during meiosis that may result in the initiation of meiotic recombination.
Identifier: WBPhenotype:0001921
Parent terms: is a meiosis variant
Child terms with annotated genes: meiotic DNA double strand break formation increased (2)
